NONHSAG000932
Homo sapiens, miEAA, NPInter precursor

microRNAs (5):
hsa-mir-122, hsa-mir-137, hsa-mir-181d, hsa-mir-6807, hsa-mir-98
